R3
Caenorhabditis elegans, WormBase anatomy annotations

Precursor of cells that form male sensory ray 3.

Identifier: WBbt:0006934
Parent terms: is a ray precursor cell

Genes expressed here (7):
- madd-2 (E3 ubiquitin-protein ligase TRIM9): WBPaper00036485
- lin-32 (Protein lin-32): WBPaper00004324; WBPaper00004492; WBPaper00031700
- egl-5 (Homeobox protein egl-5): partial, WBPaper00005923
- mab-20 (Semaphorin-2A): WBPaper00003939
- rnt-1 (Runt-related transcription factor rnt-1): WBPaper00026868
- hlh-2 (Helix-loop-helix protein hlh-2): WBPaper00004492
- bro-1 (Core-binding factor subunit beta homolog bro-1): WBPaper00030954
